GO term: aspartate-tRNA ligase activity
Species: Pseudomonas aeruginosa PAO1
Database: Gene Ontology annotations
Description: Catalysis of the reaction: ATP + L-aspartate + tRNA(Asp) = AMP + diphosphate + L-aspartyl-tRNA(Asp).
Identifier: GO:0004815
Synonyms: aspartyl-tRNA synthetase activity
Parent terms: is a aminoacyl-tRNA ligase activity
Aspect: molecular function
Evidence codes: IBA biological aspect of ancestor; IEA electronic annotation

Genes annotated directly (1):
- aspS (aspartate--tRNA ligase): enables, IBA; IEA
